negative regulation of circadian rhythm
Xenopus laevis, Gene Ontology annotations

Any process that stops, prevents, or reduces the frequency, rate or extent of a circadian rhythm behavior.

Identifier: GO:0042754
Synonyms: down regulation of circadian rhythm; down-regulation of circadian rhythm; downregulation of circadian rhythm
Parent terms: is a regulation of circadian rhythm; is a negative regulation of biological process
Regulates: negatively regulates circadian rhythm
Aspect: biological process
Evidence codes: IEA electronic annotation; ISS sequence or structural similarity

Genes annotated directly (2):
- cipc.S (CLOCK-interacting pacemaker S homeolog): acts upstream of or within, IEA; ISS
- cipc.L (CLOCK-interacting pacemaker L homeolog): acts upstream of or within, IEA
